Organism: Homo sapiens
Source: Harmonizome dataset Reactome Pathways 2024
Set type: pathway
Association: protein-pathway associations from curated pathways
Measurement: association by literature curation

Genes (7):
- AGPS (alkylglycerone phosphate synthase)
- AWAT1 (acyl-CoA wax alcohol acyltransferase 1)
- AWAT2 (acyl-CoA wax alcohol acyltransferase 2)
- DHRS7B (dehydrogenase/reductase 7B)
- FAR1 (fatty acyl-CoA reductase 1)
- FAR2 (fatty acyl-CoA reductase 2)
- GNPAT (glyceronephosphate O-acyltransferase)

Set: Wax and plasmalogen biosynthesis
Link: https://reactome.org/PathwayBrowser/#/R-HSA-8848584
